Organism: Rattus norvegicus
Source: Rat Genome Database disease ontology annotations
Evidence codes: ISO sequence orthology; ISS sequence or structural similarity

Genes annotated directly (3):
- Crx: ISO from OMIM; ISO from ClinVar PMID:10874321; ISS from MouseDO
- Iqcb1 (IQ motif containing B1): ISO from OMIA PMID:15064680
- Prom1 (prominin 1): ISO from ClinVar PMID:26153215

Disease: cone-rod dystrophy 2
A cone-rod dystrophy that has material basis in heterozygous mutation in the CRX gene on chromosome 19q13.
Identifier: DOID:0111005
Synonyms: CORD2; CRD2; RCRD2; retinal cone-rod dystrophy 2
Parent terms: is a cone-rod dystrophy; is a retinitis pigmentosa
